# mitotic cell cycle

Organism: Homo sapiens
Source: Gene Ontology annotations
Aspect: biological process
Further genes annotated only to more specific terms: 427
Evidence codes: IBA biological aspect of ancestor; IDA direct assay; IEA electronic annotation; IMP mutant phenotype; ISS sequence or structural similarity; NAS non-traceable author statement; TAS traceable author statement

Progression through the phases of the mitotic cell cycle, the most common eukaryotic cell cycle, which canonically comprises four successive phases called G1, S, G2, and M and includes replication of the genome and the subsequent segregation of chromosomes into daughter cells. In some variant cell cycles nuclear replication or nuclear division may not be followed by cell division, or G1 and G2 phases may be absent.

Genes annotated directly (72):
- ABL1 (ABL proto-oncogene 1, non-receptor tyrosine kinase): involved in, TAS (occurs in cytoplasm) PMID:24522549
- ABRAXAS2 (abraxas 2, BRISC complex subunit): involved in, IMP PMID:26195665
- AKAP8 (A-kinase anchoring protein 8): involved in, TAS PMID:9473338
- ANAPC11 (anaphase promoting complex subunit 11): involved in, TAS PMID:11739784
- ARPP19 (cAMP regulated phosphoprotein 19): involved in, IMP PMID:21164014
- AURKA (aurora kinase A): involved in, TAS PMID:9153231; IEA
- AURKB (aurora kinase B): involved in, NAS PMID:17956729
- BIRC5 (baculoviral IAP repeat containing 5): involved in, TAS PMID:16291752; NAS PMID:17956729
- CCNO (cyclin O): involved in, IDA PMID:8419333
- CDC23 (cell division cycle 23): involved in, IDA PMID:14657031; TAS PMID:9790767
- CDC25B (cell division cycle 25B): involved in, TAS PMID:1836978; TAS PMID:9188863
- CDCA8 (cell division cycle associated 8): involved in, NAS PMID:17956729
- CDK11A (cyclin dependent kinase 11A): involved in, NAS PMID:1639388
- CDK11B (cyclin dependent kinase 11B): involved in, NAS PMID:1639388
- CENPC (centromere protein C): involved in, IMP PMID:21529714
- CENPE (centromere protein E): involved in, IMP PMID:24748105; IBA
- CENPF (centromere protein F): involved in, IMP PMID:7542657; IBA
- CENPT (centromere protein T): involved in, IMP PMID:21695110; IBA
- CENPW (centromere protein W): involved in, IMP PMID:21695110; IEA; IBA
- CEP250 (centrosomal protein 250): involved in, IDA PMID:12140259
- CETN2 (centrin 2): involved in, NAS PMID:8248209
- CIT (citron rho-interacting serine/threonine kinase): involved in, ISS PMID:11086988
- CKAP5 (cytoskeleton associated protein 5): involved in, NAS PMID:21297582
- CLIP1 (CAP-Gly domain containing linker protein 1): involved in, TAS PMID:15928712
- CLTA (clathrin light chain A): involved in, NAS PMID:21297582
- CLTB (clathrin light chain B): involved in, NAS PMID:21297582
- CLTC (clathrin heavy chain): involved in, IMP PMID:15858577; NAS PMID:21297582; IBA
- CLTCL1 (clathrin heavy chain like 1): involved in, IDA PMID:19509056
- DCTN1 (dynactin subunit 1): involved in, NAS PMID:1828535
- DCTN3 (dynactin subunit 3): involved in, TAS PMID:9722614
- DIS3L2 (DIS3 like 3'-5' exoribonuclease 2): involved in, IMP PMID:22306653
- EML4 (EMAP like 4): involved in, NAS PMID:10995578
- ENSA (endosulfine alpha): involved in, ISS
- FBXL7 (F-box and leucine rich repeat protein 7): involved in, ISS; IEA
- FIRRM (FIGNL1 interacting regulator of recombination and mitosis): involved in, IMP PMID:34260926
- GEM (GTP binding protein overexpressed in skeletal muscle): involved in, IMP PMID:22964304
- HGF (hepatocyte growth factor): involved in, NAS PMID:2531289
- IK (IK cytokine): involved in, IMP PMID:24252166
- INCENP (inner centromere protein): involved in, NAS PMID:17956729
- JTB (jumping translocation breakpoint): involved in, IMP PMID:21225229
- KIF11 (kinesin family member 11): involved in, TAS PMID:8548803
- KIF15 (kinesin family member 15): involved in, TAS PMID:10878014; IEA
- KIF18B (kinesin family member 18B): involved in, IDA PMID:20600703; IEA
- KIF22 (kinesin family member 22): involved in, TAS PMID:8599929
- NDC80 (NDC80 kinetochore complex component): involved in, TAS PMID:9315664
- NEK2 (NIMA related kinase 2): involved in, TAS PMID:9430639; IEA
- NEK3 (NIMA related kinase 3): involved in, NAS PMID:7522034
- NEK4 (NIMA related kinase 4): involved in, IMP PMID:22851694
- NEK9 (NIMA related kinase 9): involved in, IDA PMID:12840024; IDA PMID:19941817; IBA
- NOLC1 (nucleolar and coiled-body phosphoprotein 1): involved in, TAS PMID:7657714
- NRDE2 (NRDE-2, necessary for RNA interference, domain containing): involved in, IMP PMID:30538148
- NUDT15 (nudix hydrolase 15): involved in, IMP PMID:19419956
- PBK (PDZ binding kinase): involved in, NAS PMID:10779557
- PBRM1 (polybromo 1): involved in, TAS PMID:11078522
- PHF13 (PHD finger protein 13): involved in, IMP PMID:19638409
- PKMYT1 (protein kinase, membrane associated tyrosine/threonine 1): involved in, TAS PMID:9001210
- PLK1 (polo like kinase 1): involved in, IMP PMID:18477460; IDA PMID:18615013; TAS PMID:9177283
- PPP1R12A (protein phosphatase 1 regulatory subunit 12A): involved in, IMP PMID:18477460
- PPP2R2D (protein phosphatase 2 regulatory subunit Bdelta): involved in, ISS
- PPP5C (protein phosphatase 5 catalytic subunit): involved in, TAS PMID:7925273
- PRDM5 (PR/SET domain 5): involved in, IMP PMID:17636019
- RAB6C (RAB6C, member RAS oncogene family): involved in, IMP PMID:20064528
- RAN (RAN, member RAS oncogene family): involved in, TAS PMID:8421051
- RECQL5 (RecQ like helicase 5): involved in, IMP PMID:22013166
- SETDB2 (SET domain bifurcated histone lysine methyltransferase 2): involved in, IMP PMID:20404330
- SKA1 (spindle and kinetochore associated complex subunit 1): involved in, IMP PMID:19289083; IBA
- SMC3 (structural maintenance of chromosomes 3): involved in, TAS PMID:9506951
- TACC3 (transforming acidic coiled-coil containing protein 3): involved in, NAS PMID:21297582
- TBCD (tubulin folding cofactor D): involved in, IMP PMID:27666370
- TPX2 (TPX2 microtubule nucleation factor): involved in, TAS PMID:9207457
- XRCC2 (X-ray repair cross complementing 2): involved in, IMP PMID:21276791
- YEATS4 (YEATS domain containing 4): involved in, NAS PMID:10913114

Genes annotated directly: involved in, IBA (44):
TUBB1, TUBA3C, TUBGCP3, TUBGCP6, TUBGCP5, TUBGCP4, SKA2, HASPIN, TUBB3, TUBB8, ATR, NEDD1, TUBA1B, TUBA4A, MCPH1, TUBB4A, MYB, TUBB, TUBAL3, TUBA1C, TUBB2A, TUBB2B, PPP2CB, CDT1, WDHD1,
TUBB8B, TUBGCP2, TUBA8, TUBA3E, MYBL2, ANAPC10, TUBA3D, TUBB4B, PTPN6, MYBL1, TUBB6, PPP2CA, TUBA1A, TUBE1, TUBD1, SKA3, TUBG2, ATM, TUBG1

Genes annotated directly: involved in, IEA (14):
BAP1 CUL3 EDNRA KIF18A MIS12 NCAPD2 SNX18 SNX33 SNX9 USP16 WAPL WEE1 WEE2 ZW10

Shown not to apply (2):
- OFD1 (OFD1 centriole and centriolar satellite protein): involved in, ISS
- CLTCL1 : involved in, IDA PMID:20065094

Complexes and other annotated entities (3):
- CLTB-CLTC-CKAP5-TACC3, mitotic spindle organizing complex: involved in, NAS PMID:21297582
- Chromosomal passenger complex, AURKB variant: involved in, NAS PMID:17956729
- CLTA-CLTC-CKAP5-TACC3, mitotic spindle organizing complex: involved in, NAS PMID:21297582

Identifier: GO:0000278
Parent terms: is a cell cycle
Child terms with annotated genes: endomitotic cell cycle (2); cell cycle comprising mitosis without cytokinesis (1); mitotic cell cycle process (486)
